GO term: chitin deacetylase activity
Species: Candida tropicalis MYA-3404
Database: Gene Ontology annotations
Description: Catalysis of the reaction: chitin + H2O = chitosan + acetate.
Identifier: GO:0004099
Parent terms: is a hydrolase activity, acting on carbon-nitrogen (but not peptide) bonds, in linear amides; is a deacetylase activity
Aspect: molecular function
Evidence codes: IEA electronic annotation

Genes annotated directly (1):
- CDA2 (chitin deacetylase): enables, IEA
